Organism: Homo sapiens
Source: Harmonizome dataset DISEASES Text-mining Gene-Disease Association Evidence Scores
Set type: disease
Association: gene-disease associations from automated text-mining of biomedical literature
Measurement: association by text-mining

Genes (322):
FANCD2, FANCA, FANCC, FANCI, BRIP1, FANCM, RPS19, FANCF, FANCL, FANCE, BRCA2, FANCG, RAD51, RPL11, RPS17, SLX4, RPS24, RPL35A, FAAP24, PALB2, RPL5, BRCA1, FAN1, USP1, RAD51C,
UBE2T, RPS26, RAD18, ERCC4, WDR48, STRA13, MUS81, RPS14, FANCB, FAAP100, RPS10, RPL26L1, RPL26, DDX11L8, MRE11, DDX11, ATM, CHEK1, DCLRE1A, CENPS, RPS16, H2AX, RPS26P6, RAD50, ATRIP,
RPL7P32, TP53, GGNBP1, ZBTB32, CD34, RPS29, RNF8, IL3, PRKN, ERCC1, BLM, FLVCR1, RPL35, REV1, XPA, USP12, RPL36, SNX5, USP46, INTS7, UBE2H, SBDS, RPS28, RPL7, PIGA,
RPS25, LIG4, WRN, IGHV4-39, XPC, RPS15, TOPBP1, TOP3A, ZBTB16, ATAD5, SPTAN1, RPL15, PRKDC, MLH1, GPR132, RAD51AP1, RPLP2, XRCC3, RNF168, RPL36AL, JPH4, TELO2, RIOK2, PCNA, RPL14,
EXD2, HELQ, RPS2, REV3L, XRCC2, RMI2, ERCC2, RECQL, RPS3, DKC1, MCM9, RPL38, UBE2W, PSMA7, RPS7, RNF144B, EME1, PARP1, TNF, GGN, ERCC8, HLA-C, POLN, RPS21, RPL37,
MDC1, NHP2, NSG1, UNC45A, RPL27, RPL23A, CHMP1A, RMI1, SCAPER, UIMC1, RPL10A, RPL9, RAD9A, RPL31, RPL21, EXO1, RECQL5, RPS6, IPO4, RAD52, KITLG, DNA2, LIG1, RPL39, DNAH8,
XRCC4, NEIL1, SPHAR, GGNBP2, RPS15A, RPLP1, UBE2N, PSMB3, CTBP1, TSR2, ENY2, RAD17, RPL6, RPS23, RPL30, ZFP36L2, RPL8, USP11, NOM1, MSH2, YIPF4, ETV7, PSMD14, UBA52, STAT1,
IRF1, CSDE1, RPL27A, ERCC6, RPL12, TERF1, RPS4X, CSF2, ERCC5, CHEK2, FEN1, TOP1, RPS20, USP9X, SOD2, RPA1, CDK12, RAD51D, HPRT1, RPL4, RPS19BP1, RECQL4, NPM1, XRCC6, KLK12,
OTP, RPS18P12, RPS18, TXN, NHEJ1, AGGF1, MID1, ESCO1, ALDH2, CDK10, RPL7A, DCLRE1C, RPL29, RPL19, NUDT9, CAND1, RPS4Y1, RPL32, ADA, SLC25A37, TDP2, BUB1, MAPKAPK2, RPL34, ADH6,
TSR1, H2BC26, H2BC18, H2BC1, H2BC5, H2BC9, PSMA1, SCAI, SLC4A3, ATR, PRMT3, H2BC7, H2BC4, TERT, IRAK2, BACH1, THPO, MPL, HUS1, MIR181C, RPL3, CLSPN, DGAT2L6, MAGED2, KCNN4,
CAT, CASP3, BCAT1, RBBP8, OAZ3, POLM, PMS2, SMARCA4, CBX3, BRAP, MSH6, UMPS, NOP10, SNN, GLRA1, ZSCAN1, FLT3, PSPH, MORF4, UNC5A, IKBKG, NBN, PGK1, EIF2AK2, USP14,
HGS, RPS27A, RUNX1, TLR8, NTHL1, ARID4A, PEX2, DDN, HMOX2, VAV1, XPO1, APEH, MZF1, RPLP0, RBM15, UBB, GATA1, TAL1, KLF1, PTF1A, TCF12, MYO5A, HRK, ASL, HBG2,
GZMM, EPO, ATP1A2, ASPA, NUCLEOLIN, GNE, BAG1, ID2, CENPE, RBX1, GSTA2, PSMD4, FLI1, MSH3, CDKN1A, ZBTB7A, S100P, ATP1A4, TPR, PARP2, IL20RA, DDX53

Gene set: congenital hypoplastic anemia
